Organism: Mus musculus
Source: miEAA, GO Annotations indirect mature

microRNAs (55):
mmu-let-7b-5p, mmu-miR-105, mmu-miR-10a-5p, mmu-miR-10b-5p, mmu-miR-1195, mmu-miR-1199-5p, mmu-miR-129-5p, mmu-miR-149-5p, mmu-miR-155-5p, mmu-miR-15a-5p, mmu-miR-181a-5p, mmu-miR-1894-5p, mmu-miR-1896, mmu-miR-1903, mmu-miR-1938, mmu-miR-199a-5p, mmu-miR-207, mmu-miR-224-5p, mmu-miR-24-3p, mmu-miR-26a-5p, mmu-miR-291a-3p, mmu-miR-294-3p, mmu-miR-295-3p, mmu-miR-298-5p, mmu-miR-29a-3p,
mmu-miR-302a-3p, mmu-miR-302b-3p, mmu-miR-302d-3p, mmu-miR-3066-5p, mmu-miR-3082-5p, mmu-miR-3089-5p, mmu-miR-30e-5p, mmu-miR-3110-5p, mmu-miR-324-3p, mmu-miR-339-5p, mmu-miR-340-5p, mmu-miR-343, mmu-miR-375-3p, mmu-miR-376c-3p, mmu-miR-425-5p, mmu-miR-453, mmu-miR-466b-3p, mmu-miR-466c-3p, mmu-miR-466l-3p, mmu-miR-466p-3p, mmu-miR-467b-5p, mmu-miR-501-5p, mmu-miR-5125, mmu-miR-546, mmu-miR-665-3p,
mmu-miR-706, mmu-miR-709, mmu-miR-712-5p, mmu-miR-804, mmu-miR-876-5p

microRNA set: triglyceride biosynthetic process (GO:0019432)
